GO term: mRNA pseudouridine synthesis
Species: Pseudomonas aeruginosa PAO1
Database: Gene Ontology annotations
Description: The intramolecular conversion of uridine to pseudouridine in an mRNA molecule.
Identifier: GO:1990481
Synonyms: mRNA pseudouridylation
Parent terms: is a pseudouridine synthesis; is a mRNA modification
Aspect: biological process
Evidence codes: IBA biological aspect of ancestor

Genes annotated directly (2):
- truA (tRNA pseudouridine synthase A): involved in, IBA
- truB (tRNA pseudouridine synthase B): involved in, IBA
